Organism: Homo sapiens
Source: Harmonizome dataset CCLE Cell Line Gene CNV Profiles
Set type: cell line
Association: gene-cell line associations by copy number variation of gene across cell lines
Measurement: copy number variation by microarray

High copy number (756):
ST7-OT4, ST7-AS1, TFEB, C6orf132, PGC, TRERF1, ATP6V0A4, TAF8, MET, SVOPL, FRS3, USP49, TRIM24, CCND3, MRPS10, GUCA1B, TOMM6, TMEM213, GUCA1A, ST7, MED20, BYSL, PRICKLE4, CAPZA2, ARHGEF10,
WDR35, SDC1, MATN3, PUM2, TTC32, LINC00954, LAPTM4A, SNCA-AS1, SNCA, HBZ, MMRN1, DEFA3, DEFT1P, DEFT1P2, ALK, DEFA1B, DEFA1, ADAM3A, NEFL, NEFM, KRTAP4-8, AQP7P1, FGF7P6, NKX3-1, ENTPD4,
R3HCC1, TNFRSF10A-DT, NKX2-6, ADAMDEC1, ADAM7, EGR3, SORBS3, PDLIM2, C8orf58, BIN3-IT1, BIN3, CCAR2, TNFRSF10A, TNFRSF10B, PTGER4P2-CDK2AP2P2, FAM27B, STC1, LOC100507156, LOXL2, CHMP7, TMEM252, PRKACG, FXN, PABIR1, PEBP4,
SFTPC, RHOBTB2, REEP4, LGI3, BMP1, ADRA1A, BNIP3L, PNMA2, FZD3, PPP2R2A, DPYSL2, KCTD9, DOCK5, ESCO2, PBK, MIR4288, FBXO16, CDCA2, TNFRSF10D, TNFRSF10C, LOC254896, LOC286059, GNRH1, KRTAP4-7, INTS9,
EXTL3, EBF2, DOK2, PHYHIP, POLR3D, MIR320A, PIWIL2, GFRA2, LOC286114, HR, NUDT18, MIR204, MIR4287, LOC642236, SCARA5, PNOC, SLC39A14, NUGGC, HMBOX1, ELP3, ZNF395, CHRNA2, PGM5-AS1, BANCR, XPO7,
SMC5-DT, CFAP95-DT, ANKRD20A1, CFAP95, PTAR1, MAMDC2-AS1, SCARA3, CDKN2A-AS1, CCSER1, FHIP2B, CEMIP2, C9orf57, DUSP4, NPM2, MIR3148, GDA, SARAF, FGF17, CCDC25, DMRTA1, MAMDC2, ENTREP1, DCTN6, TRIM35, STMN4,
PURG, MIR3622A, MIR3622B, FAM74A4, INTS10, LPL, SMC5, KLF9, ATP6V1B2, TEX15, LINC01239, LZTS1, PTK2B, SMIM18, GTF2E2, MBOAT4, LEPROTL1, DMTN, CDKN2B, LZTS1-AS1, ABHD17B, UBXN8, GSR, PPP2CB, PGM5,
C9orf85, KIF13B, LINC02209, ZFAND5, LOC100132352, CDKN2A, DEFA5, CLU, MTAP, NAT2, TRPM3, NAT1, RASEF, LOC100128993, WRN, TDRP, RPSAP9, RFK, TMC1, RBPMS-AS1, SLC18A1, ALDH1A1, TGFBR1, FBXO25, PPP3CC,
ALG2, SEC61B, C9orf153, CDKN2B-AS1, COL15A1, MIR548AU, TLE4, NUTM2G, ANP32B, TUT7, ISCA1, RNF20, PPP3R2, ZNF596, NMRK1, OSTF1, FOXB2, UBQLN1, ZNF462, IDNK, TMEM38B, TLE1, TMOD1, TDRD7, PSAT1,
LOC286359, CARNMT1, C9orf40, GALNT12, TRIM32, VPS13A-AS1, SH2D4A, CSGALNACT1, GCNT1, PGAP4, HEMGN, TRMO, TRIM14, NANS, WHRN, ASAH1, ATP6V1G1, FOXE1, NCBP1, XPA, PCA3, VPS13A, GRIN3A, ZNF510, RORB,
PIP5K1B, HEMK2, RBPMS, SLC71A3P, ANKS6, PRUNE2, LINC00589, AGTPBP1, C9orf152, TMEFF1, CAVIN4, PALM2AKAP2, TAL2, FKTN, CTSV, TSTD2, GAS2L1P2, CCDC180, ZNF189, ALDOB, BAAT, MRPL50, C8orf48, LOC441454, SMC2,
MSANTD3, LOC440173, GAS1, LINC02872, LOC100506834, LOC494127, SPATA31D4, SPATA31D5P, SPATA31D1, SPATA31D3, SLC31A2, FKBP15, TMEM268, KIF12, AMBP, GNA14, ZNF618, RAD23B, AKNA, KLF4, PGM5P2, TRPM6, CTSL3P, CTSL, MIR455,
GOLM1, DAPK1, IFNW1, IFNA4, IFNA7, IFNA21, IFNA14, STX17, ASTN2-AS1, IFNA17, ERP44, ZFP37, TXNDC8, HABP4, TUSC3, MIR7-1, QNG1, RMI1, HNRNPK, TNFSF8, LINC00474, MSANTD3-TMEFF1, MIR31, TBC1D2, GKAP1,
ABITRAM, MIR32, PCM1, CTNNAL1, TEX10, CORO2A, POLE3, HDHD3, ALAD, OR13C8, BSPRY, RNF183, PRPF4, RGS3, C9orf43, ZNF782, LOC100132781, ADAM28, SUGT1P4-STRA6LP-CCDC180, LOC100499484, WDR31, OR13C4, FOXD4L6, ZNG1F, MIR124-1HG,
MIR124-1, OR13F1, OR13C3, IFNE, ORM2, PLPPR1, FRMD3, STX17-AS1, TNC, LOC100505478, IFNA5, CDC26, ELAVL2, SLC31A1, PTPN3, MIR598, LINC01501, IFNA1, DIRAS2, KLHL9, IFNA6, IFNA2, IFNA13, MIR597, OR13D1,
IFNA8, LOC286367, OR13C9, NIPSNAP3A, NIPSNAP3B, LOC440896, LOC441455, SLC28A3, PRXL2C, IER5L, SH3GLB2, SPIN1, MIGA2, DOLPP1, CRAT, PTPA, IFNB1, NAA35, PCSK5, CTSLP8, LOC392364, SPATA31E1, LOC389765, C9orf50, ASB6,
NTMT1, FLJ20518, CDC14B, ZNF367, COL27A1, ACTL7B, ACTL7A, TNFSF15, MIR31HG, IFNA16, IFNA22P, ANXA1, SLC35G5, GATA4, ELP1, MIR4290, LOC286370, S1PR3, NXNL2, MIR4289, LOC286238, MSR1, FSD1L, FRRS1L, TMEM245,
MIR1322, LOC100506422, DELEC1, TXN, LOC158434, BLK, CYLC2, SLC35D2, LOC100287015, SLC46A2, HSD17B3, PSD3, MIR4660, SPATA31C2, CEP78, FGL1, CKS2, MIR3153, SECISBP2, EPB41L4B, CDK20, SHC3, ERI1, NFIL3, MIR3910-2,
MIR3910-1, DEFA10P, LPAR1, SLC7A2, LINC00963, MTMR9, CTSB, PPP1R3B, IARS1, NEIL2, EPHX2, CLDN23, DEFB134, LOC157273, DOLK, PRAG1, C9orf78, TOR1B, TOR1A, NUP188, FNBP1, MIR383, GABBR2, LOC100129316, UNQ6494,
FDFT1, LINC02913, MUSK, DEFB135, TDH, IFNA10, LINC00475, LOC100128076, PAPPA, LINC00092, AUH, SPTLC1, HACD4, ANKRD20A4P, TNKS, PINX1, FAM225B, FAM225A, MIR3651, SNORA84, DEFB136, LOC158435, LOC100507346, DEFA4, NTRK2,
DEFA6, NOL8, BRINP1, NCS1, LINC00208, PTGES, LOC100272217, HSDL2, ASS1, GADD45G, MFHAS1, OMD, GPR107, SYNGR4, KDELR1, PRRX2, MIR876, OR2K2, PRSS55, SEMA4D, LOC100506100, ZDHHC12, ZER1, LRRC8A, SPOUT1,
ENDOG, PHYHD1, TBC1D13, PLAA, SET, PKN3, ANGPT2, FAM167A-AS1, SVEP1, FAM167A, TUSC1, LRRC19, FGF20, INIP, ERCC6L2-AS1, C8orf74, MTMR7, VPS37A, MICU3, INVS, RPL23AP53, MCPH1, SNX30, NR4A3, GNG10,
MTUS1, TEK, NTN5, DBP, CA11, DNAJC25, DNAJC25-GNG10, RAB14, SPHK2, RPL18, SACK1E, SPACA4, LRRC37A5P, XKR5, FUT2BP, ZNF483, MIR4670, DYNC2I2, EXOSC2, BCAT2, C5, SPTAN1, PRDM12, EMP3, CABP5,
PLA2G4C, TMEM143, ODAD1, KIAA1958, ZNF114, LIN7B, C19orf73, RP1L1, CARD8-AS1, LIG1, ABCA1, GLE1, NUCB1, SOX7, CYTH2, LMTK3, KYAT1, PDGFRL, MIR873, MIR4659B, MIR4659A, IFT74, DEFB1, ODF2, KIF27,
LOC100128361, BICD2, ANKRD19P, IPPK, ERCC6L2, TLR4, GS1-24F4.2, SLC27A4, SNAR-C4, SNAR-C3, SNAR-C5, SNAR-C2, SNAR-C1, SNAR-A12, SNAR-A1, SNAR-A2, SNAR-A13, NTF4, SNAR-G2, CGB5, SNAR-G1, CGB2, CGB1, CGB8, CGB7,
CNOT7, ZDHHC2, FTL, BAX, MIR3926-1, MIR3926-2, SULT2A1, ROR2, TPRX1, CRX, DHDH, MIR147A, FOCAD, EQTN, LONRF1, STOM, GSN, KCNJ14, CNTRL, LOC100288842, FBXW2, PSMD5, REXO6P, GRWD1, GRIN2D,
RASIP1, MAMSTR, CUTALP, AK1, MIR4672, ST6GALNAC6, HSD17B14, PHF19, PTGR1, ZNF484, FUBP3, SNORA70C, ELSPBP1, WNK2, ECPAS, IZUMO1, FUT1, FUT2, HRC, PPFIA3, TRPM4, SUSD1, FGF21, CARD8, RALGDS,
OBP2B, GBGT1, GTF3C5, FGD3, RNF122, ABO, GFI1B, TSC1, NINJ1, SUSD3, CARD19, RPL12, SNORA65, FBP1, FBP2, ASPN, LOC729732, PIP5KL1, SNORD24, MED22, SNORD36A, STKLD1, SNORD36C, SNORD36B, SURF1,
SURF2, SURF4, RPL7A, REXO4, ADAMTS13, AGPAT5, ST6GALNAC4, GTF3C4, MIR4668, SNRNP70, DUSP26, MIR219A2, CERCAM, URM1, MIR219B, MSRA, MIR2278, EHD2, BSPH1, FAM120AOS, RUVBL2, LHB, CGB3, KCNA7, MEIS3,
MIR3190, MIR3191, GYS1, OR1L4, OR1B1, OR1Q1, OR1L3, DHX34, PTGS1, SELENOW, OGN, MEGF9, TRAF1, MRRF, GGTA1P, C9orf72, IFNK, CDK5RAP2, LOC286083, SHOC1, MIR4291, FAM120A2P, PLEKHA4, PPP1R15A, UGCG,
COQ4, TRUB2, OR1L1, SPACA9, ZNF79, FAM163B

Low copy number (271):
C5orf24, SEC24A, LOC389332, LOC340074, PPP2CA, VTRNA2-1, CAMLG, BMX, MACROH2A1, NEUROG1, CDKL3, SMAD5, DCANP1, MIR4461, CA5BP1, RAB37, TGFBI, UBE2B, SMAD5-AS1, SKP1, PITX1, MIR3661, PCBD2, CXCL14, MINAR2,
SAR1B, XTBD1, IL9, LECT2, TIFAB, DDX46, LINC02900, ISOC1, MIR4460, MIR4633, EPG5, SLCO4C1, LOC100133050, ST8SIA4, LINC01023, MIR583, LINC01554, SPATA9, RFESD, GPR150, GLRX, ARSK, ERAP1, PCSK1, RHOBTB3,
LIX1, RIOK2, SKIC3, LNPEP, TSLP, STARD4, EPB41L4A-AS2, SNORA13, EPB41L4A-AS1, ERAP2, RGMB, RGMB-AS1, LOC100289230, NREP-AS1, CHD1, CATSPER3, OCLN, SNCAIP-AS3, LOX, LOC100505841, SNCAIP, SRFBP1, FTMT, C5orf15, GRAMD2B,
PHAX, SPMIP10, ALDH7A1, MARCHF3, C5orf63, PRRC1, CTXN3, SLC12A2, SLC12A2-DT, FBN2, TRPC7, SYT10, GIN1, MACIR, PAM, PPIP5K2, SMIM15, ELOVL7, CYP2A6, PART1, RAD50, KIF3A, IL13, CCNI2, SEPTIN8,
IL5, IL4, CARINH, GDF9, SOWAHA, ZCCHC10, SHROOM1, MIR1289-2, UQCRQ, LEAP2, HSPA4, IRF1, SLC22A4, MIR3936, MIR3936HG, CAST, LYRM7, TXNDC15, VEGFD, CLTRN, HINT1, TCF7, CASZ1, ACE2, SLC25A48,
ADAMTS19, ASB11, SLC27A6, FAM174A, SLCO6A1, LOC100289673, PIK3AP1, FAM81B, MBLAC2, POLR3G, SLC25A46, NREP, CHSY3, CEP120, FAM170A, ZNF474, SNX2, CSNK1G3, PRDM6, LINC00992, PRR16, VDAC1, WDR36, LMNB1, NUDT12,
CDC42SE2, TMEM232, ZSWIM6, TRIM36, AP3S1, PGGT1B, CCDC112, LVRN, ARL14EPL, CDO1, ATG12, FEM1C, TICAM2, TMED7-TICAM2, TMED7, DCP2, RAPGEF6, DEPDC1B, IL3, AFF4, P4HA2, PDLIM4, CSF2, YTHDC2, TSSK1B,
SEMA6A, PIGA, MIR4462, MCUB, LYSMD3, MIR2277, NR2F1, NR2F1-AS1, CAMK4, PPIC, ERCC8, MEGF10, CAPN13, KRT16P2, KCNN2, FNIP1, SLC22A5, ACSL6, SNX24, SNAI1, JADE2, FBXL21P, MAN2A1, ARRDC3, ARRDC3-AS1,
RAB9BP1, SLC35E2A, CDK11A, CDK11B, HSD17B4, DTWD2, ZNF608, SLF1, INPP5A, ZZEF1, NDUFAF2, NEDD4, ADGRV1, LINC03122, POU5F2, FCER1A, EPB41L4A, STARD4-AS1, FER, PAK3, COL13A1, DMXL1, ARB2A, CYP4F12, EFNA5,
COMMD10, APC, MCTP1, FSTL4, ASB9, PCSK6, FBXL17, ELL2, MCC, OTOA, PJA2, SRP19, REEP5, PRR20C, PRR20D, PRR20A, PRR20B, PRR20E, ATP11A, GPATCH2, MAP2K3, TNFAIP8, KIAA0825, GOLGA8DP, EDA,
KIR2DL4, NAA15, COL4A2, SLC14A2, PIR, CYP2A7, CTNND2, PIR-FIGF, DTWD1, B3GALT2, LOC644669, NAP1L3, CCBE1, FAM133A, SNRPD1, OR5P2, ESCO1, MIR320C1, MIR133A1, MIR1-2, MIB1

Set: SNU620
Human gastric cancer cell line. (BRENDA Tissue and Enzyme Source Ontology, BTO_0005171)
